Irs4
Mus musculus, miEAA, miRTarBase mature

microRNAs (5):
- mmu-miR-188-5p
- mmu-miR-204-5p
- mmu-miR-211-5p
- mmu-miR-329-3p
- mmu-miR-362-3p
